Organism: Mus musculus
Source: TFLink, small- and large-scale evidence (part 1 of 2)

Targets (5500):
1110004F10Rik 1600014C23Rik 1700001O22Rik 1700003F12Rik 1700013G24Rik 1700113H08Rik 1810024B03Rik 1810049J17Rik 2010109A12Rik 2010315B03Rik 2310022A10Rik 2310061I04Rik 2610008E11Rik 2610021A01Rik 2610028H24Rik 2610318N02Rik 2700049A03Rik 3110001I22Rik 3110070M22Rik 4833439L19Rik 4930404H24Rik 4930408O17Rik 4930507D05Rik 4930524J08Rik 4930535I16Rik
4930558K02Rik 4931422A03Rik 4933407L21Rik 4933428G20Rik 4933430I17Rik 6330409D20Rik 6430550D23Rik 9030612E09Rik 9230106D20Rik 9430015G10Rik A430033K04Rik A4galt A630076J17Rik A830031A19Rik A930004D18Rik AA474408 Aaas Aamdc Aamp Aar2 Aars1 Aatk Abat Abca2 Abca7
Abcb1b Abcb6 Abcb8 Abcc10 Abcc3 Abcc5 Abcd4 Abce1 Abcf1 Abcg3 Abcg4 Abhd10 Abhd14a Abhd14b Abhd15 Abhd16a Abhd16b Abhd17a Abhd2 Abhd4 Abi1 Abi2 Abi3 Abl1 Abl2
Ablim1 Ablim2 Abraxas2 Acaa1a Acaa1b Acaa2 Acaca Acad10 Acad8 Acadvl Acap1 Acat2 Acbd4 Acbd5 Acbd6 Accs Accsl Ace Acer1 Ache Acin1 Ackr1 Acly Aco2 Acot11
Acot8 Acot9 Acox1 Acox2 Acp4 Acsbg1 Acsf3 Acsl3 Acsl5 Acsl6 Acta1 Acta2 Actb Actg1 Actg2 Actl11 Actn1 Actn2 Actn3 Actn4 Actr3b Actrt2 Acvrl1 Ada Adam10
Adam11 Adam15 Adam17 Adam18 Adam19 Adam22 Adam3 Adam33 Adam9 Adamts1 Adamts10 Adamts17 Adamts2 Adamts4 Adamtsl2 Adamtsl3 Adamtsl5 Adap1 Adar Adarb1 Adat2 Adck2 Adck5 Adcy10 Adcy6
Adcy7 Adcyap1r1 Add1 Add3 Adgrb1 Adgre5 Adgrf3 Adgrg1 Adgrg5 Adgrl1 Adgrl2 Adig Adipor1 Adm2 Adnp Adnp2 Adora1 Adora3 Adprhl1 Adprm Adprs Adra2b Adrb3 Adrm1 Adss2
Aebp1 Afap1 Afap1l1 Afdn Aff1 Aff4 Afg2a Afmid Agap3 Agbl3 Agbl4 Ager Agfg1 Agk Agl Ago2 Ago3 Agpat1 Agpat2 Agpat3 Agpat4 Agrn Agt Agxt Ahcy
Ahcyl1 Ahdc1 Ahi1 Ahnak2 Ahrr Aif1 Aif1l Aifm2 Aifm3 Aimp1 Aire Ak1 Ak4 Ak8 Akap1 Akap12 Akap7 Akap9 Akr1b1 Akr1b10 Akr1c12 Akr7a5 Akt1s1 Akt2 Akt3
Alad Alas1 Aldh16a1 Aldh1a3 Aldh1l1 Aldh2 Aldh3b1 Aldh9a1 Aldoa Aldoc Alg10 Alg11 Alg5 Alkbh1 Alkbh2 Alkbh3 Alkbh6 Alox8 Aloxe3 Alpk3 Alpl Als2cl Alyref Amd1 Amdhd2
Amh Amhr2 Amigo1 Ampd2 Amz1 Amz2 Anapc10 Anapc11 Anapc13 Anapc2 Anapc5 Angpt2 Angpt4 Angptl2 Angptl6 Ank2 Ank3 Ankdd1b Ankef1 Ankle1 Ankle2 Ankmy2 Ankrd10 Ankrd16 Ankrd17
Ankrd24 Ankrd34a Ankrd35 Ankrd37 Ankrd40 Ankrd42 Ankrd46 Ankrd52 Ankrd63 Ankrd65 Ankrd9 Anks1b Anks3 Ano1 Ano2 Ano4 Ano5 Anp32a Anp32b Anpep Antkmt Antxr2 Anxa2 Anxa4 Anxa9
Aoc1 Ap1g2 Ap1s1 Ap2a1 Ap2b1 Ap2m1 Ap2s1 Ap3d1 Ap3s2 Ap4b1 Ap4e1 Ap5z1 Apbb1 Apeh Apex1 Apex2 Aph1a Aph1b Aph1c Aplf Apoa4 Apobr Apoc1 Apoc2 Apoc4
Apoh Apol10b Apol7a Apol8 Apoo App Appl2 Aprt Aqp11 Aqp12 Aqp6 Aqp9 Arap1 Arap3 Arc Arcn1 Arf3 Arglu1 Arhgap1 Arhgap11a Arhgap18 Arhgap21 Arhgap22 Arhgap23 Arhgap24
Arhgap27 Arhgap30 Arhgap36 Arhgap39 Arhgap40 Arhgap45 Arhgap8 Arhgap9 Arhgef1 Arhgef10 Arhgef10l Arhgef15 Arhgef18 Arhgef19 Arhgef2 Arhgef3 Arhgef39 Arhgef40 Arid1a Arid3a Arid3c Arid4a Arid5a Ark2c Arl14ep
Arl4a Arl6 Arl6ip6 Arl8a Armc12 Armc5 Armc8 Armh4 Arpc4 Arpc5 Arpin Arrdc1 Arsa Arsk Art5 Artn Arvcf Asah1 Asap1 Asap2 Asap3 Asb15 Asb16 Asb18 Asb3
Asb6 Asb7 Ascl5 Asgr1 Ash2l Asic1 Asic3 Asic4 Asnsd1 Aspa Asphd1 Asphd2 Asprv1 Aspscr1 Ass1 Astn1 Asxl1 Atad2 Atad2b Atad3a Ate1 Atf1 Atf6 Atf6b Atg10
Atg101 Atg12 Atg16l1 Atg16l2 Atg2a Atg4a Atg4b Atg4d Atg7 Atg9a Atg9b Atic Atl1 Atl2 Atl3 Atn1 Atoh8 Atosb Atp11b Atp13a2 Atp13a3 Atp1a1 Atp1a2 Atp1b1 Atp1b2
Atp2a2 Atp2b2 Atp5f1b Atp5f1d Atp5mc2 Atp5pb Atp5pd Atp5po Atp6ap2 Atp6v0a4 Atp6v0c Atp6v1b2 Atp6v1f Atp6v1g2 Atp6v1h Atp7b Atp8a1 Atp8b2 Atp9b Atpaf1 Atpaf2 Atpsckmt Atr Atrip Atrn
Atxn10 Atxn2 Atxn3 Atxn7l2 Atxn7l3 Aurka Aurkaip1 Auts2 Avl9 Avpi1 Axin2 AY074887 Azin2 B3galnt1 B3galt1 B3gnt2 B3gnt3 B4galnt1 B4galnt4 B4galt2 B4galt3 B4galt5 B4galt6 B4galt7 Babam2
Bacc1 Bach2 Bad Bag3 Bag4 Bag5 Baiap2l2 Baiap3 Bak1 Banf1 Banp Bard1 Batf3 Bax Baz2a Baz2b Bbs7 BC029722 BC034090 Bcan Bcar3 Bcas1 Bcas3 Bcat2 Bccip
Bcdin3d Bcl10 Bcl2 Bcl2l1 Bcl2l10 Bcl2l2 Bcl7a Bcl7b Bcl9 Bcl9l Bcorl1 Bcr Bdh1 Bdp1 Becn1 Bend4 Bend6 Best1 Bet1 Bfar Bglap2 Bhlhb9 Bhlhe40 Bicd2 Bik
Bin2 Birc5 Birc6 Birc7 Bivm Bloc1s6 Blvra Bmf Bmi1 Bmp2k Bmpr1a Bnip3 Bod1l Bok Bola3 Bora Bpi Bpifb1 Bpifb3 Bpifb4 Bpifb5 Bpnt2 Braf Brd10 Brd2
Brd3 Brd4 Brd9 Brf2 Bri3 Brms1 Brpf1 Brpf3 Brsk1 Brsk2 Brwd1 Bsdc1 Bsn Bsx Btbd17 Btbd18 Btbd7 Btbd8 Btbd9 Btc Btf3 Btg1 Btg2 Btg3 Bud13
Bud31 Bzw2 C130050O18Rik C1ql1 C1ql4 C1qtnf1 C1qtnf12 C1qtnf4 C1qtnf6 C1rl C2 C2cd2 C2cd5 C8g Ca12 Ca5a Ca9 Cab39 Cab39l Cabcoco1 Cables1 Cabp1 Cabp2 Cacna1a Cacna1b
Cacna1c Cacna1g Cacna1i Cacna1s Cacna2d4 Cacnb3 Cacng2 Cacng4 Cacng6 Cacng8 Cactin Cadm4 Calcoco1 Cald1 Calhm2 Calm1 Calm2 Calm3 Calml4 Caly Camk1 Camk1g Camk2a Camk2g Camk2n1
Camkk1 Camkk2 Camkmt Camkv Camta1 Camta2 Canx Capn10 Capn11 Capn15 Capn2 Capn3 Capn5 Capn9 Capns1 Caprin1 Caps2 Capza1 Capza2 Card10 Card11 Card9 Carns1 Cars2 Casd1
Caskin2 Casp3 Casp8 Casp8ap2 Castor2 Casz1 Cat Catsperz Cav3 Cavin1 Cavin3 Cbarp Cbfa2t2 Cbfa2t3 Cbfb Cblb Cbr4 Cbs Cbx4 Cbx5 Cc2d1b Ccdc107 Ccdc12 Ccdc120 Ccdc124
Ccdc126 Ccdc127 Ccdc13 Ccdc134 Ccdc146 Ccdc15 Ccdc157 Ccdc17 Ccdc174 Ccdc180 Ccdc181 Ccdc183 Ccdc186 Ccdc188 Ccdc190 Ccdc191 Ccdc24 Ccdc28b Ccdc33 Ccdc40 Ccdc42 Ccdc47 Ccdc50 Ccdc51 Ccdc57
Ccdc6 Ccdc61 Ccdc63 Ccdc66 Ccdc71l Ccdc73 Ccdc74a Ccdc77 Ccdc8 Ccdc88a Ccdc88b Ccdc9 Ccdc91 Ccdc92 Ccdc92b Ccdc9b Cchcr1 Ccl17 Ccl25 Ccm2 Ccna2 Ccnb1 Ccnd1 Ccnd3 Ccne1
Ccne2 Ccnf Ccni Ccnl1 Ccnl2 Ccno Ccnq Ccpg1 Ccr6 Ccr9 Ccsap Cct7 Cct8 Cd160 Cd247 Cd248 Cd24a Cd2bp2 Cd40 Cd44 Cd47 Cd63 Cd81 Cd8a Cdadc1
Cdan1 Cdc20b Cdc25a Cdc25b Cdc26 Cdc34 Cdc42 Cdc42bpa Cdc42ep1 Cdc42ep5 Cdc42se2 Cdh22 Cdh23 Cdh24 Cdhr2 Cdhr4 Cdip1 Cdiptos Cdk1 Cdk11b Cdk18 Cdk2ap1 Cdk4 Cdk5 Cdk5r1
Cdk5r2 Cdk5rap2 Cdk8 Cdk9 Cdkl2 Cdkl5 Cdkn1c Cdkn2a Cdkn2aip Cdkn2c Cdkn3 Cdv3 Ceacam19 Cebpb Cebpe Cebpz Cel Cela3b Celf3 Celf4 Celsr2 Celsr3 Cenpa Cenph Cenpk
Cenpl Cenpu Cenpv Cep104 Cep128 Cep131 Cep164 Cep170 Cep19 Cep250 Cep295 Cep350 Cep41 Cep63 Cep83 Cep89 Cep95 Cep97 Cercam Cers1 Cers4 Cers5 Cert1 Cfap126 Cfap144
Cfap161 Cfap210 Cfap36 Cfap46 Cfap52 Cfap58 Cfap61 Cfap74 Cfap77 Cfap97d1 Cfb Cfdp1 Cgn Chadl Champ1 Chchd2 Chchd3 Chchd4 Chchd5 Chchd6 Chchd7 Chd1 Chd1l Chd5 Chd7
Chek2 Chi3l1 Chid1 Chka Chmp3 Chmp6 Chp1 Chpf2 Chrdl2 Chrna4 Chrnb2 Chrnb3 Chrnd Chrng Chst3 Chst4 Chst5 Chsy1 Ciao1 Ciao2b Ciao3 Ciapin1 Cib2 Cibar1 Cibar2
Cic Cilp Cimap1b Cimap1d Cimap2 Cimip3 Cip2a Cipc Cirbp Cish Cit Cited2 Ciz1 Ckap2 Ckap4 Ckap5 Ckmt1 Cks2 Clasp1 Clcc1 Clcn1 Clcn2 Clcn6 Clcnka Cldn15
Cldn18 Cldn19 Cldn23 Cldn24 Cldn4 Cldn5 Cldnd1 Clec10a Clec16a Clec18a Clec4f Clic1 Clic3 Clint1 Cln3 Cln6 Clns1a Clpb Clptm1l Clspn Clstn3 Clu Cluh Clybl Cmas
Cmklr1 Cmtm3 Cmtm5 Cmtr2 Cnbd2 Cnfn Cnga3 Cngb1 Cnih2 Cnih4 Cnksr1 Cnn3 Cnnm3 Cnot10 Cnot11 Cnot3 Cnot7 Cnot8 Cnot9 Cnp Cnppd1 Cnpy2 Cnpy4 Cnrip1 Cntd1
Cntnap1 Cntrl Coa5 Coa8 Coch Cog6 Col11a2 Col12a1 Col13a1 Col16a1 Col18a1 Col1a1 Col1a2 Col20a1 Col23a1 Col2a1 Col5a1 Col6a1 Col6a2 Col6a6 Col7a1 Col9a1 Col9a3 Commd1 Commd3
Comt Comtd1 Copb2 Copg1 Copg2 Cops3 Cops7a Cops7b Cops8 Cops9 Copz1 Coq3 Coq4 Coq8a Coq9 Coro1a Coro1c Coro7 Cotl1 Cox11 Cox19 Cox20 Cox6c Cox7a1 Cox7a2
Cox7c Cox8b Coxfa4l2 Cpeb2 Cpeb4 Cplane1 Cpn1 Cpne3 Cpne5 Cpne6 Cpne7 Cpped1 Cpq Cpsf1 Cpsf4 Cpsf4l Cpsf6 Cpt1c Cpt2 Crabp2 Cracdl Cracr2b Cramp1 Crat Crb1
Crb2 Crb3 Crebrf Creld1 Crhr1 Crhr2 Crip1 Crip2 Crip3 Cript Crispld2 Crk Crkl Crls1 Crmp1 Crocc Crppa Crtc1 Crtc2 Crtc3 Crxos Cryab Crybb1 Crybg2 Crygn
Cs Csdc2 Csf2 Csf2rb Csf2rb2 Csf3 Csf3r Csnk1e Csnk1g1 Csnk2a2 Csnk2b Cspg5 Cspp1 Csrp2 Cstf2t Ctbp1 Ctbs Ctdnep1 Ctdsp1 Ctf2 Ctif Ctnna2 Ctnnal1 Ctnnb1 Ctnnbip1
Ctps2 Ctr9 Ctrb1 Ctsa Ctsd Ctsz Ctu2 Ctxn1 Ctxn3 Cuedc1 Cuedc2 Cul1 Cul4a Cul4b Cul5 Cul9 Cux1 Cux2 Cwc15 Cwc27 Cx3cl1 Cx3cr1 Cxcl10 Cxcl2 Cxcl3
Cxcl5 Cxxc5 Cyb561 Cyb561a3 Cyb561d1 Cyb5a Cyb5r3 Cyb5r4 Cyba Cyhr1 Cym Cyp1a1 Cyp2ab1 Cyp2d22 Cyp2s1 Cyp2t4 Cyp2w1 Cyp4f13 Cyp4f18 Cyren Cys1 Cysrt1 Cyth2 D17H6S53E D3Ertd751e
D430041D05Rik D5Ertd579e D630036H23Rik D630044L22Rik D630045J12Rik D8Ertd738e D930048N14Rik Daam1 Dab2ip Dact3 Dad1 Dagla Dap3 Dars2 Dazap1 Dbf4 Dbi Dbil5 Dbn1 Dbp Dcaf1 Dcaf17 Dcaf6 Dcaf8 Dclk1
Dclk2 Dclre1a Dclre1b Dcp1a Dcph1 Dct Dctd Dctn1 Dctn5 Dcun1d1 Dcun1d3 Dcun1d4 Ddah2 Ddb1 Ddhd1 Ddhd2 Ddias Ddit4 Ddr1 Ddrgk1 Ddx18 Ddx23 Ddx31 Ddx39b Ddx3x
Ddx52 Ddx55 Ddx56 Ddx59 Ddx6 Decr2 Dedd2 Def6 Defb42 Dek Dennd11 Dennd1a Dennd1c Dennd2a Dennd2c Dennd3 Dennd4b Dennd6b Depdc1a Depdc1b Des Dffb Dgat1 Dgcr6 Dgcr8
Dgka Dgkd Dgke Dgkq Dgkz Dguok Dhcr7 Dhfr Dhodh Dhps Dhrs13 Dhrs7 Dhrs7b Dhtkd1 Dhx30 Dhx32 Dhx33 Dhx35 Dhx37 Dhx38 Dhx40 Dhx57 Dhx58 Diablo Dicer1
Dido1 Dip2c Dipk1c Dis3 Disp1 Disp2 Dlc1 Dlec1 Dlg2 Dlg3 Dlg4 Dlgap3 Dlgap4 Dll1 Dll3 Dll4 Dlst Dlx1 Dlx2 Dmpk Dmrta2 Dmrtb1 Dmtn Dnaaf10 Dnah17
Dnai4 Dnaja3 Dnajb11 Dnajb14 Dnajb4 Dnajb5 Dnajb8 Dnajc11 Dnajc12 Dnajc17 Dnajc18 Dnajc19 Dnajc24 Dnajc27 Dnajc28 Dnajc5 Dnajc8 Dnal1 Dnal4 Dnali1 Dnase1l1 Dner Dnhd1 Dnlz Dnm1
Dnm2 Dnmt3a Dnmt3b Dnttip1 Dnttip2 Doc2a Doc2g Dock2 Dock4 Dohh Dok1 Dok7 Dolk Dolpp1 Donson Dop1a Dot1l Dpep2 Dpf1 Dpf3 Dph1 Dph5 Dpm1 Dpp6 Dpp8
Dpp9 Dpy19l4 Dpy30 Dpysl4 Dr1 Draxin Drc1 Drc10 Drc2 Drc3 Drc5 Drc8 Drd1 Drg2 Dscam Dsn1 Dst Dstn Dstyk Dtnb Dtwd1 Dtx2 Dtx3 Dusp1 Dusp10
Dusp13 Dusp14 Dusp15 Dusp2 Dusp23 Dusp28 Dusp7 Dusp8 Dvl1 Dvl3 Dym Dync1i2 Dync2h1 Dync2li1 Dynll1 Dynll2 Dynlt1 Dynlt3 Dyrk1b Dyrk2 Dysf Dzank1 E2f1 Eaf1 Eaf2
Ears2 Ebag9 Ebf4 Ebi3 Ebpl Ecd Ece2 Ecel1 Ech1 Echdc1 Echdc2 Echdc3 Echs1 Ecpas Ecscr Ect2l Eda Edc4 Edn2 Edrf1 Eef1a1 Eef1akmt2 Eef1akmt4 Eef1b2 Eef1d
Eef1g Eef2k Eef2kmt Eefsec Eeig1 Eeig2 Efcab14 Efcab6 Efcab8 Efcab9 Efcc1 Efemp2 Efhd2 Efna1 Efna2 Efnb3 Efr3a Egfl7 Egfl8 Egfr Egln2 Ehbp1 Ehd1 Ehmt1 Ehmt2
Ei24 Eif1 Eif1a Eif1ad Eif1ax Eif1b Eif2b2 Eif2b3 Eif3f Eif3g Eif3h Eif3i Eif3j1 Eif3m Eif4a1 Eif4e2 Eif4ebp1 Eif4enif1 Eif4g1 Eif4g3 Eif6 Elac2 Elavl2 Elf2 Elfn1
Elfn2 Elk3 Ell3 Elmo2 Eln Eloc Elovl6 Elp5 Emc1 Emc10 Emc3 Emid1 Emilin1 Eml1 Eml2 Eml6 Emp3 Endov Eng Engase Enkur Eno1 Eno2 Eno3 Enox2
Enpp2 Enpp5 Entpd3 Entpd8 Eogt Ep300 Epb41 Epb41l3 Epb41l4b Epc2 Epg5 Epha1 Epha2 Ephb2 Ephb3 Ephb4 Epm2aip1 Epn1 Epn3 Epor Eprs1 Eps15l1 Eps8l2 Epx Eral1
Erbb2 Erbb3 Erbin Erc2 Ercc2 Ergic1 Ergic3 Erlec1 Erlin1 Ermp1 Ern1 Ero1b Errfi1 Esco2 Espn Esrp2 Esrrb Esyt1 Esyt2 Esyt3 Etfa Ethe1 Etl4 Etnk2 Ets1
Etv1 Etv2 Etv3 Etv4 Etv5 Etv6 Eva1c Evi5 Evi5l Evl Evpl Ewsr1 Exd1 Exo1 Exo5 Exoc3 Exoc4 Exoc7 Exosc2 Exosc3 Exosc4 Exosc8 Ext1 Eya2 Ezr
F10 F2 F2r F2rl2 F8a Faah Faap100 Faap24 Fabp5 Fads2 Fads6 Faim2 Fam114a2 Fam117a Fam120a Fam131a Fam149a Fam149b Fam151b Fam161a Fam169a Fam171a1 Fam171a2 Fam178b Fam180a
Fam20c Fam221b Fam222b Fam227b Fam228b Fam229b Fam3a Fam43a Fam53a Fam53b Fam53c Fam78b Fam89a Fam8a1 Fam90a1b Fam98b Fam98c Fan1 Fanca Fancd2 Fancg Fanci Fank1 Far2 Fastk
Fastkd3 Fat2 Fau Faxc Fbf1 Fbh1 Fblim1 Fbln1 Fbp2 Fbrs Fbrsl1 Fbxl12 Fbxl16 Fbxl17 Fbxl18 Fbxl19 Fbxl2 Fbxl20 Fbxl5 Fbxo17 Fbxo2 Fbxo21 Fbxo24 Fbxo25 Fbxo3
Fbxo30 Fbxo31 Fbxo36 Fbxo4 Fbxo41 Fbxo42 Fbxo44 Fbxo45 Fbxo46 Fbxo47 Fbxo5 Fbxw11 Fbxw2 Fbxw4 Fbxw5 Fbxw7 Fbxw8 Fcer1g Fcgrt Fcho1 Fchsd1 Fchsd2 Fcmr Fcnb Fdx2
Fdxacb1 Fer1l5 Fetub Fev Ffar2 Fgd2 Fgd3 Fgd5 Fgd6 Fgf14 Fgf15 Fgf3 Fgf6 Fgfr1 Fgfr3 Fgfr4 Fhdc1 Fhit Fhl2 Fhl3 Fhl4 Fhod1 Figla Fign Filip1
Filip1l Fip1l1 Fis1 Fiz1 Fkbp10 Fkbp14 Fkbp1a Fkbp3 Fkbp5 Fkbp8 Flad1 Flii Flna Flot2 Flt3l Flvcr1 Flywch2 Fmc1 Fmnl1 Fmnl3 Fmo4 Fmr1 Fn1 Fndc11 Fndc3b
Fndc5 Fnip1 Fnta Fntb Fosl2 Foxa1 Foxa3 Foxd2 Foxh1 Foxj1 Foxk2 Foxn1 Foxn3 Foxn4 Foxo3 Foxo4 Foxp4 Fpgs Fra10ac1 Frmd4b Frmd5 Frmpd1 Frs2 Frzb Fscn1
Fscn2 Fst Fth1 Ftl1 Fto Fubp1 Fuom Furin Fus Fut10 Fut7 Fuz Fxr1 Fxyd1 Fxyd2 Fxyd3 Fyttd1 Fzd2 Fzd3 Fzd5 G430095P16Rik G6pc3 Gaa Gab2 Gabarapl2
Gabbr1 Gadd45a Gadd45g Gak Gale Galns Galnt1 Galnt12 Galnt15 Galnt4 Galnt6 Galntl5 Galr3 Gan Garin1a Garin5a Garin5b Gart Gask1a Gata2 Gata3 Gata3os Gata4 Gatad1 Gatad2a
Gatad2b Gatd3a Gbp11 Gcat Gcdh Gck Gckr Gcn1 Gcnt4 Gcsh Gdap1 Gdap2 Gdf1 Gdf11 Gdf15 Gdf2 Gdf5 Gdf6 Gdf7 Gdnf Gdpd2 Gem Gemin4 Gemin7 Gfer
Gfi1b Gfm1 Gfm2 Gfpt2 Gfra4 Gfus Ggnbp1 Ggt1 Ggt5 Ggt7 Ggta1 Ghdc Ghitm Ghr Ghrhr Gin1 Ginm1 Gins2 Gins3 Gip Gipc1 Gipc2 Gipc3 Gjd3 Glb1l
Gldc Gli2 Glis2 Glmn Glmp Glrx Glrx2 Glrx3 Glt1d1 Glul Gm10188 Gm10300 Gm10382 Gm1043 Gm10447 Gm10644 Gm10699 Gm10803 Gm10961 Gm10964 Gm11175 Gm11627 Gm16181 Gm16223 Gm17349
Gm17606 Gm17617 Gm19426 Gm20390 Gm20422 Gm20458 Gm20521 Gm20661 Gm20662 Gm20695 Gm21798 Gm21969 Gm21985 Gm21992 Gm266 Gm26938 Gm28044 Gm28539 Gm28778 Gm29394 Gm29427 Gm29609 Gm3336 Gm3625 Gm3739
Gm42878 Gm4791 Gm49486 Gm5444 Gm5468 Gm5475 Gm614 Gm6569 Gm6658 Gm773 Gm9837 Gm9903 Gm9918 Gm9925 Gm9958 Gm9978 Gmds Gmeb1 Gmeb2 Gmfg Gmppa Gmpr Gna11 Gna15 Gnai2
Gnao1 Gnas Gnat1 Gnaz Gnb1 Gnb2 Gng13 Gng7 Gng8 Gngt2 Gnpat Gnpda1 Golga1 Golga2 Golga3 Golga4 Golgb1 Golph3 Golt1a Golt1b Gopc Gorasp2 Gosr2 Got1 Got2
Gp1bb Gp9 Gpank1 Gpat3 Gpatch11 Gpatch3 Gpatch8 Gpd1l Gpd2 Gper1 Gpi1 Gpihbp1 Gpm6b Gpn2 Gpn3 Gpr107 Gpr137 Gpr137c Gpr143 Gpr146 Gpr152 Gpr153 Gpr162 Gpr173 Gpr176
Gpr179 Gpr19 Gpr25 Gpr35 Gpr68 Gprasp2 Gprasp3 Gprin3 Gpsm1 Gpsm2 Gpt Gpx1 Gpx4 Gramd1b Gramd4 Grap2 Grb2 Grcc10 Greb1 Grep1 Gria2 Grid2ip Grifin Grin2c Grip1
Grip2 Grk2 Grk3 Grk4 Grk5 Grk6 Grm1 Grn Gsap Gse1 Gsk3b Gsr Gtf2b Gtf2f1 Gtf2h4 Gtf2h5 Gtf2i Gtf3c2 Gtf3c4 Gtf3c5 Gtpbp1 Gtpbp2 Gtpbp3 Gtpbp4 Guca2a
Gucd1 Guk1 Gusb Gys1 H1f0 H1f7 H1f9 H2-DMb2 H2-T3 H2ac25 H2az1 H3-3a H6pd Hacd2 Hacd4 Hace1 Hagh Hand2 Hap1 Hapln2 Harbi1 Haus1 Haus2 Haus3 Haus5
Hba-a1 Hcfc1 Hcfc2 Hcn3 Hcn4 Hcrtr1 Hdac1 Hdac10 Hdac4 Hdac5 Hdac7 Hdc Hdgf Hdgfl2 Hdhd5 Hdlbp Heatr6 Hectd2 Heg1 Helq Herc1 Herc2 Herpud1 Herpud2 Hes3
Hes5 Hes6 Hexb Hexd Hey2 Hgfac Hgh1 Hhatl Hhex Hic1 Hid1 Hif3a Hilpda Hip1 Hipk1 Hipk2 Hipk4 Hira Hirip3 Hk1 Hlf Hlx Hmces Hmcn2 Hmg20a
Hmg20b Hmgb1 Hmgcr Hnf1b Hnf4a Hnrnpab Hnrnpd Hnrnpf Hnrnph1 Hnrnph3 Hnrnpl Hnrnpll Hnrnpm Hnrnpu Hnrnpul1 Hnrnpul2 Homer1 Hook3 Hopx Hoxa11 Hoxa3 Hoxa7 Hoxa9 Hoxb13 Hoxb4
Hoxb9 Hoxc10 Hoxc4 Hoxc5 Hoxc9 Hoxd4 Hoxd9 Hpca Hpcal1 Hpn Hps3 Hps4 Hps6 Hras Hrc Hrh1 Hs3st6 Hs6st1 Hscb Hsd11b2 Hsd17b14 Hsd17b8 Hsp90aa1 Hsp90b1 Hspa12a
Hspa12b Hspa2 Hspa4l Hspb2 Hspb6 Hsph1 Htr1d Htr3a Htra3 Huwe1 Hvcn1 Hyal2 Hycc1 Icam2 Icam5 Ice1 Id2 Idh1 Idnk Idua Ier3 Ier5 Ier5l Iffo1 Ifi30
Ifitm2 Ifitm7 Ifrd1 Ifrd2 Ift122 Ift140 Ift22 Ift46 Ift52 Ift80 Ift81 Igf2 Igfals Igfbp5 Igfn1 Ighmbp2 Igsf8 Igsf9 Ikbke Ikbkg Ikzf2 Ikzf4 Il10rb Il11 Il11ra1
Il12rb1 Il16 Il17b Il17d Il17ra Il17rb Il17rc Il18r1 Il20ra Il21r Il4 Il4i1 Il4ra Il6ra Il6st Il7 Ilk Immp1l Impdh1 Inafm1 Inafm2 Inava Inca1 Ing1 Ing2
Ing3 Ing5 Inha Inka1 Inka2 Ino80b Ino80e Inpp1 Inpp4a Inpp5b Inpp5e Inpp5k Insr Insrr Ints1 Ints4 Ints5 Invs Ip6k1 Ip6k2 Ip6k3 Ipo11 Ipo13 Ipo4 Ipo8
Ippk Iqank1 Iqcc Iqce Iqcm Iqgap2 Iqsec1 Iqsec2 Irak1 Irak1bp1 Irak2 Irf1 Irf2 Irf2bp2 Irf2bpl Irf5 Irf8 Irgm2 Irs2 Irx4 Isca2 Isl1 Islr Isoc2b Ist1
Isx Isy1 Isyna1 Itga2b Itga3 Itga4 Itga5 Itga6 Itga8 Itgb3bp Itpa Itpka Itpkb Itpkc Itpr1 Itprid2 Itpripl1 Ivns1abp Jade1 Jade2 Jag2 Jak3 Jakmip2 Jarid2 Jdp2
Jkamp Jmjd6 Josd1 Josd2 Jph3 Jph4 Jpt1 Jpt2 Jrkl Junb Jund Jup Kank3 Kat2a Kat6a Kat6b Katnip Kbtbd13 Kbtbd4 Kcna4 Kcnab1 Kcnab2 Kcnb1 Kcnc1 Kcnc2
Kcne5 Kcng1 Kcng4 Kcnh3 Kcnh4 Kcnip2 Kcnip3 Kcnj10 Kcnj11 Kcnj14 Kcnj4 Kcnk3 Kcnk4 Kcnk6 Kcnn1 Kcnn2 Kcnq1 Kcnq2 Kcnt1 Kcnv2 Kcp Kctd13 Kctd14 Kctd15 Kctd17
Kctd3 Kdf1 Kdm1a Kdm2b Kdm3b Kdm4b Kdm4d Kdm6b Kdsr Keap1 Khk Kiaa0100 Kiaa0895 Kiaa1522 Kif13a Kif13b Kif14 Kif17 Kif18a Kif19a Kif19b Kif1c Kif21b Kif2a Kif3a
Kif7 Kifap3 Kifc1 Kifc5b Kiss1 Kiss1r Klf10 Klf3 Klf4 Klf5 Klhdc2 Klhdc3 Klhdc4 Klhdc8b Klhl12 Klhl15 Klhl17 Klhl20 Klhl21 Klhl26 Klhl29 Klhl34 Klhl40 Klhl8 Klk1
Klk10 Klk11 Klk4 Klk5 Klk7 Klk8 Klk9 Kmt2b Kmt2d Kmt5a Kmt5b Knl1 Kpna1 Kpnb1 Kptn Krabd3 Krcc1 Kremen2 Kri1 Krr1 Krt15 Krt24 Krt36 Krt4 Krt7
Krt74 Krt79 Krt8 Krt80 Krt83 Krt88 Krtap10-31 Krtap10-4 Krtap5-2 Krtcap3 Krtdap Ksr1 Ksr2 Kxd1 Kyat1 L1cam L2hgdh L3hypdh Lag3 Lamb3 Lamc1 Lamc3 Lamtor1 Lamtor2 Lamtor5
Laptm5 Large1 Large2 Larp1 Larp4 Lars2 Lasp1 Lat Lax1 Lbr Lbx2 Lcat Lcn12 Lcn2 Lcn5 Lcp1 Ldb1 Ldb3 Ldc1 Ldha Ldlr Ldlrad3 Ldlrad4 Lef1 Leng8
Letm1 Letm2 Letmd1 Lfng Lgals12 Lgals4 Lgalsl Lgi4 Lgr4 Lhfpl4 Lhfpl6 Lhx1 Lhx4 Lhx6 Lias Lif Lig1 Lig4 Lim2 Lima1 Limd2 Lime1 Limk1 Limk2 Lin54
Lin7b Lin7c Lin9 Lingo1 Lipe Lipi Litaf Lix1l Llgl1 Llgl2 Lman1 Lmbr1 Lmbr1l Lmf2 Lmna Lmnb1 Lmnb2 Lmntd1 Lmntd2 Lmo2 Lmo3 Lmtk3 Lnpep Lnx1 Lonrf1
Loxl3 Loxl4 Lpcat1 Lpcat3 Lpin1 Lpin2 Lpin3 Lrba Lrig2 Lrit1 Lrp1 Lrp2 Lrp4 Lrp6 Lrp8 Lrpprc Lrr1 Lrrc15 Lrrc20 Lrrc24 Lrrc25 Lrrc27 Lrrc28 Lrrc30 Lrrc32
Lrrc38 Lrrc40 Lrrc41 Lrrc45 Lrrc46 Lrrc49 Lrrc4b Lrrc51 Lrrc56 Lrrc57 Lrrc58 Lrrc59 Lrrc71 Lrrc73 Lrrc74b Lrrc75a Lrrc8d Lrriq4 Lrrn4cl Lrtm2 Lsm1 Lsm14b Lsp1 Lst1 Lta4h
Ltbp4 Ltbr Ltf Ltk Ltn1 Lurap1 Ly6d Ly6e Ly6g5c Ly6g6d Ly6g6g Ly6m Lyar Lyl1 Lypd3 Lypd4 Lypd8 Lysmd2 Lzic Lztfl1 Lztr1 Lzts3 M1ap M6pr Mab21l4
Maco1 Macroh2a1 Mad1l1 Mad2l2 Madd Maea Mafa Mafb Maff Mafk Mag Mageb3 Maged2 Magi3 Magohb Mal Malt1 Mamdc4 Maml1 Maml3 Man1a2 Man2b2 Manba Manea Manf
Map1a Map1b Map2 Map2k5 Map3k11 Map3k12 Map3k3 Map3k5 Map3k6 Map3k8 Map4k1 Map4k2 Map4k3 Map4k4 Map6 Map7d1 Map9 Mapk10 Mapk12 Mapk14 Mapk15 Mapk3 Mapk4 Mapk6 Mapk7
Mapk8ip2 Mapk8ip3 Mapkap1 Mapkapk5 Mapkbp1 Mapt Marchf2 Marchf6 Mark2 Mars1 Mas1 Masp1 Mast1 Mastl Matk Matn1 Matn3 Mb Mbd4 Mbd5 Mbd6 Mbip Mbnl1 Mboat1 Mbp
Mbtd1 Mbtps1 Mc1r Mcam Mcat Mcee Mcf2l Mcm3ap Mcph1 Mctp1 Mdc1 Mdga1 Mdh2 Mdm4 Me1 Mea1 Mecom Mecp2 Med1 Med12 Med13l Med14 Med18 Med22 Med25
Med27 Med29 Med6 Med8 Medag Mef2d Megf10 Megf6 Megf8 Meikin Men1 Mest Mettl15 Mettl18 Mettl21a Mettl23 Mettl27 Mettl6 Mettl8 Mettl9 Mex3a Mex3b Mex3d Mfap1a Mfap1b
Mfap2 Mfap3 Mfge8 Mfhas1 Mfn1 Mfn2 Mfsd12 Mfsd2b Mfsd6 Mgarp Mgat1 Mgat4b Mgat5b Mia3 Mib2 Mical1 Micall1 Micall2 Mid2 Mideas Midn Mief1 Mief2 Mien1 Mier1
Mier2 Miga1 Miip Milr1 Mims2 Mindy1 Mindy2 Mindy4 Mink1 Mip Misfa Misp Mitd1 Mknk1 Mknk2 Mkrn2 Mks1 Mlh1 Mlh3 Mlkl Mllt10 Mlst8 Mlxip Mlxipl Mlycd

Transcription factor: Plagl1 (pleiomorphic adenoma gene-like 1)
